Disease: malignant mesothelioma
Species: Drosophila melanogaster
Database: Alliance of Genome Resources disease annotations
Description: A cell type cancer that has material basis in mesothelial tissue that develops from the thin layer of tissue that covers many of the internal organs. Exposure to airborne asbestos particles increases one's risk of developing malignant mesothelioma.
Identifier: DOID:1790
Synonyms: advanced malignant mesothelioma; asbestos-related malignant mesothelioma; diffuse malignant mesothelioma; malignant tumor of mesothelium; MESOM; somatic mesothelioma
Parent terms: is a squamous cell carcinoma; is a Mesothelioma; is a Lung Neoplasms
Child terms with annotated genes: malignant pleural mesothelioma (16)
Evidence codes: IEA electronic annotation

Associated genes (4):
- XRCC1 (XRCC1): implicated via orthology, IEA based on XRCC1 (Hsa)
- babo (baboon): implicated via orthology, IEA based on ACVR1B (Hsa)
- Set2 (SET domain containing 2): implicated via orthology, IEA based on SETD2 (Hsa)
- HtrA2 (HTRA2-related serine protease): marker via orthology, IEA based on HTRA1 (Hsa)

Further genes annotated to more specific terms (15):
caly, E(z), E5, ems, Fmr1, JhI-21, Mer, Mlh1, mnd, nAChRalpha5, nAChRalpha6, nAChRalpha7, smo, tai, Utx
